Relations of Homo sapiens PLXDC2 in curated interaction databases, through Pathway Commons

PLXDC2 interacts with AKR1C4 (IntAct/BioGRID) [PMID 26186194, 28514442, 33961781]; AKR1D1 (BioGRID) [PMID 26186194, 33961781]; ATG4C (BioGRID) [PMID 33961781]; ATP6V1F (IntAct/BioGRID) [PMID 28514442, 33961781]; BOD1 (BioGRID) [PMID 33961781]; CCDC115 (IntAct/BioGRID) [PMID 28514442, 33961781]; CD28 (BioGRID) [PMID 33961781]; CLK1 (BioGRID) [PMID 26167880]; CTBP2 (BioGRID) [PMID 30585266]; CTDNEP1 (IntAct/BioGRID) [PMID 28514442]; CUL4A (BioGRID) [PMID 30945288]; DDX39A (BioGRID) [PMID 32393512]; DHRS7 (IntAct/BioGRID) [PMID 28514442, 33961781]; DNAJB9 (IntAct/BioGRID) [PMID 28514442, 33961781]; FAM9A (BioGRID) [PMID 26186194]; GCSAML (BioGRID) [PMID 33961781]; HACL1 (IntAct/BioGRID) [PMID 28514442, 33961781]; HNRNPL (BioGRID) [PMID 28611215]; IBSP (BioGRID) [PMID 33961781]; IGFBP1 (IntAct/BioGRID) [PMID 28514442, 33961781]; INSL5 (IntAct/BioGRID) [PMID 28514442, 33961781]; KCNJ8 (IntAct/BioGRID) [PMID 28514442]; KLHL11 (BioGRID) [PMID 33961781]; LAMTOR5 (BioGRID) [PMID 33961781]; LARP4B (BioGRID) [PMID 33961781].
PLXDC2 interacts with LRRC42 (IntAct/BioGRID) [PMID 26186194, 28514442, 33961781]; LYPD6B (BioGRID) [PMID 33961781]; MANEAL (IntAct/BioGRID) [PMID 28514442, 33961781]; NCSTN (IntAct/DIP) [PMID 18942891]; NDUFA10 (BioGRID) [PMID 26186194, 33961781]; NPTX1 (BioGRID) [PMID 33961781]; NRBP1 (BioGRID) [PMID 33961781]; PICK1 (BioGRID) [PMID 33961781]; PIP5K1A (BioGRID) [PMID 33961781]; PNPLA6 (BioGRID) [PMID 33961781]; PSEN1 (IntAct/DIP) [PMID 18942891]; PYY (BioGRID) [PMID 33961781]; RANGRF (BioGRID) [PMID 33961781]; RARS2 (BioGRID) [PMID 26186194]; RELA (BioGRID) [PMID 33961781]; RHEX (IntAct/BioGRID) [PMID 26186194, 28514442, 33961781]; SERPINB8 (IntAct/BioGRID) [PMID 28514442, 33961781]; SLC31A1 (IntAct/BioGRID) [PMID 28514442, 33961781]; SSC5D (BioGRID) [PMID 33961781]; TMEM131 (IntAct/BioGRID) [PMID 28514442, 33961781]; TMEM199 (IntAct/BioGRID) [PMID 28514442, 33961781]; TMEM255B (BioGRID) [PMID 26186194, 33961781]; TRAT1 (BioGRID) [PMID 33961781]; TTC17 (IntAct/BioGRID) [PMID 28514442]; UBE2K (BioGRID) [PMID 33961781].
PLXDC2 interacts with UBR2 (IntAct/BioGRID) [PMID 26186194, 28514442, 33961781]; UFSP2 (IntAct/BioGRID) [PMID 28514442, 33961781]; UPK3BL1 (IntAct/BioGRID) [PMID 28514442, 33961781]; VDR (BioGRID) [PMID 33961781]; VIRMA (BioGRID) [PMID 29507755]; ZBP1 (BioGRID) [PMID 21903422]; ZCWPW1 (BioGRID) [PMID 33961781]; ZFYVE27 (IntAct/BioGRID) [PMID 28514442, 33961781].